Organism: Sus scrofa
Source: Gene Ontology annotations
Aspect: biological process
Evidence codes: IEA electronic annotation

Genes annotated directly: involved in, IEA (5):
- DCAF13 (DDB1 and CUL4 associated factor 13)
- DMC1 (DNA meiotic recombinase 1)
- HROB (homologous recombination factor with OB-fold)
- MCM8 (minichromosome maintenance 8 homologous recombination repair factor)
- MCM9 (minichromosome maintenance 9 homologous recombination repair factor)

Further genes annotated to more specific terms (51):
TDRD5, ZNF830, TDRD7, NPPC, WEE2, MEIOB, RHOA, TDRD6, ZAR1L, ORC4, PABPC1L, TDRKH, SPIRE1, ZAR1, PTN, TRIP13, YTHDF2, ZP3, PIWIL2, NANOS3, NANOS2, MEI4, MARF1, BMPR1B, RLN2,
STRA8, MASTL, MEIOC, C1H14orf39, SPIRE2, MEIKIN, NPR2, HSF2BP, EDNRA, SKA3, MDK, IHO1, TOP2A, TDRD1, NANOS1, SKA1, TNFAIP6, PLD6, NRIP1, SKA2, LOC100512212, HORMAD1, NDC80, EDN1, MOS,
ZGLP1

GO term: female gamete generation
Generation of the female gamete; specialised haploid cells produced by meiosis and along with a male gamete takes part in sexual reproduction.
Identifier: GO:0007292
Parent terms: is a gamete generation
Child terms with annotated genes: female meiotic nuclear division (18); ovulation (1); oogenesis (37)
